Organism: Mus musculus
Source: TransmiR v3, ChIP-seq

Level 1: binding at a predicted promoter (1):
mmu-mir-101c

Level 2: binding at a promoter supported by high-throughput data (1):
mmu-mir-186

Transcription factor: Hdgfl2 (HDGF like 2)
